chr13q11
Homo sapiens, MSigDB 2026.2.Hs, positional gene sets

Ensembl 116 genes in cytogenetic band chr13q11

Exact source: Ensembl 116 human gene annotation on the GRCh38.p14 reference chromosomes only.

Members (26):
RNU6-76P, SLX9P1, ANKRD30BP6, FAM230C, CYP4F34P, LINC00328-2P, GGT4P, CNN2P12, RHOT1P3, ANKRD20A9P, BNIP3P7, RNU6-55P, KMT5AP1, FEM1AP4, SNX18P26, LINC00349, ZNF962P, TERF1P5, IGSF3P1, LONRF2P2, SNX19P2, LINC00388, GXYLT1P1, LINC00387, ZNF965P,
U6
